Gene set: NODULAR SCLEROSIS HODGKIN LYMPHOMA
Species: Homo sapiens
Database: Enrichr library GWAS Catalog 2025
Set type: genes mapped to variants associated with a trait
Resource: https://www.ebi.ac.uk/gwas

Genes (10):
- GATA3 (GATA binding protein 3)
- AHI1 (Abelson helper integration site 1)
- PTPRK (protein tyrosine phosphatase receptor type K)
- HLA-DPB1 (major histocompatibility complex, class II, DP beta 1)
- HLA-DQB1 (major histocompatibility complex, class II, DQ beta 1)
- CLEC16A (C-type lectin domain containing 16A)
- HLA-DRA (major histocompatibility complex, class II, DR alpha)
- UPF3A (UPF3A regulator of nonsense mediated mRNA decay)
- LPP (LIM domain containing preferred translocation partner in lipoma)
- HLA-DRB1 (major histocompatibility complex, class II, DR beta 1)
